Organism: Homo sapiens
Source: Enrichr library Jensen COMPARTMENTS
Set type: proteins located in a subcellular compartment
Resource: http://compartments.jensenlab.org/

Genes (9):
- RANBP1 (RAN binding protein 1)
- RANBP2 (RAN binding protein 2)
- RANGAP1 (Ran GTPase activating protein 1)
- GTPBP4 (GTP binding protein 4)
- SUMO1 (small ubiquitin like modifier 1)
- NUP153 (nucleoporin 153)
- NUP62 (nucleoporin 62)
- RAN (RAN, member RAS oncogene family)
- NUP214 (nucleoporin 214)

Gene set: Cytoplasmic periphery of the nuclear pore complex
